Organism: Gallus gallus
Source: Gene Ontology annotations
Aspect: molecular function
Evidence codes: IEA electronic annotation; ISS sequence or structural similarity

Genes annotated directly (1):
- CEPT1: enables, IEA; ISS

GO term: 1-alkenyl-2-acylglycerol choline phosphotransferase activity
Catalysis of the reaction: 1-alkenyl-2-acylglycerol + CDP-choline = plasmenylcholine + CMP.
Identifier: GO:0047359
Parent terms: is a phosphotransferase activity, for other substituted phosphate groups
